# steroid metabolic process

Organism: Homo sapiens
Source: Gene Ontology annotations
Aspect: biological process
Evidence codes: IBA biological aspect of ancestor; IC inferred by curator; IDA direct assay; IEA electronic annotation; IEP expression pattern; IMP mutant phenotype; TAS traceable author statement

The chemical reactions and pathways involving steroids, compounds with a 1,2,cyclopentanoperhydrophenanthrene nucleus.

Genes annotated directly (35):
- RDH16 (retinol dehydrogenase 16): involved in, IDA PMID:9677409
- CYP3A43 (cytochrome P450 family 3 subfamily A member 43): involved in, IBA
- CYP2D6 (cytochrome P450 family 2 subfamily D member 6 (gene/pseudogene)): involved in, IMP PMID:18356043
- CYP3A5 (cytochrome P450 family 3 subfamily A member 5): involved in, IDA PMID:14559847; TAS PMID:2732228; IBA
- RDH5 (retinol dehydrogenase 5): involved in, IDA PMID:9931293
- AKR1C2 (aldo-keto reductase family 1 member C2): involved in, IDA PMID:8573067; IEA
- CYP3A4 (cytochrome P450 family 3 subfamily A member 4): involved in, IDA PMID:14559847; IDA (has input testosterone) PMID:19651758; IMP PMID:3259858; IBA
- SLC22A24 (solute carrier family 22 member 24): involved in, IDA PMID:31553721
- UGT2B17 (UDP glucuronosyltransferase family 2 member B17): involved in, TAS PMID:8798464
- CYP2B6 (cytochrome P450 family 2 subfamily B member 6): involved in, IMP PMID:18356043
- CYP2C9 (cytochrome P450 family 2 subfamily C member 9): involved in, IMP PMID:18356043
- CYP17A1 (cytochrome P450 family 17 subfamily A member 1): involved in, IDA PMID:22266943; IEA
- DHRS4 (dehydrogenase/reductase 4): involved in, IDA PMID:18571493; IDA PMID:19056333
- TSPO (translocator protein): involved in, TAS PMID:16822554
- CYP21A2 (cytochrome P450 family 21 subfamily A member 2): involved in, IMP PMID:16984992
- SULT2B1 (sulfotransferase family 2B member 1): involved in, IDA PMID:12145317; IDA PMID:9799594
- CYP1A1 (cytochrome P450 family 1 subfamily A member 1): involved in, IDA PMID:14559847; IEA
- AKR1C3 (aldo-keto reductase family 1 member C3): involved in, IEP PMID:20036328; IEA
- SULT1E1 (sulfotransferase family 1E member 1): involved in, TAS PMID:8185618
- UGT2B28 (UDP glucuronosyltransferase family 2 member B28): involved in, IDA PMID:11300766
- NR1I2 (nuclear receptor subfamily 1 group I member 2): involved in, TAS PMID:9784494
- CYP2U1 (cytochrome P450 family 2 subfamily U member 1): involved in, IBA
- CYP2A6 (cytochrome P450 family 2 subfamily A member 6): involved in, IMP PMID:18356043
- UGT2B15 (UDP glucuronosyltransferase family 2 member B15): involved in, TAS PMID:7835232
- UGT1A1 (UDP glucuronosyltransferase family 1 member A1): involved in, IC PMID:19996319
- CYP2E1 (cytochrome P450 family 2 subfamily E member 1): involved in, IMP PMID:18356043
- CYP2C8 (cytochrome P450 family 2 subfamily C member 8): involved in, IDA PMID:14559847
- MSMO1 (methylsterol monooxygenase 1): involved in, TAS PMID:8663358
- AKR1C4 (aldo-keto reductase family 1 member C4): involved in, TAS PMID:8274401; IEA
- CYP1B1 (cytochrome P450 family 1 subfamily B member 1): involved in, IDA PMID:22888116; IEA
- SULT2A1 (sulfotransferase family 2A member 1): involved in, IDA PMID:1588921; IDA PMID:23207770; IMP PMID:29671343
- UGT1A8 (UDP glucuronosyltransferase family 1 member A8): involved in, IDA PMID:15472229; IDA PMID:16595710; IC PMID:19996319; IDA PMID:23288867
- STARD3 (StAR related lipid transfer domain containing 3): involved in, TAS PMID:9139840; IEA
- CYP2C19 (cytochrome P450 family 2 subfamily C member 19): involved in, IMP PMID:18356043
- CYP3A7 (cytochrome P450 family 3 subfamily A member 7): involved in, IDA PMID:14559847; IBA

Genes annotated directly: involved in, IEA (9):
AKR1C1, AKR1C8, AKR1D1, CYP1A2, CYP7B1, DHCR24, GBA2, SRD5A1, SRD5A2

Further genes annotated to more specific terms (159):
AADAC, ABCA1, ABCA5, ABCB11, ABCD3, ABCG1, ACAA1, ACAA2, ACLY, ACOT8, ACOX2, AKR1B1, AKR1B15, AMACR, ANGPTL3, APOA1, APOA4, APOA5, APOB, APOE, APOF, APOL2, ARV1, BAAT, CACNA1H,
CBR1, CES1, CETP, CH25H, CHST10, CLN6, CLN8, CUBN, CYP11A1, CYP11B1, CYP11B2, CYP19A1, CYP24A1, CYP27A1, CYP27B1, CYP2R1, CYP39A1, CYP46A1, CYP4V2, CYP51A1, CYP7A1, CYP8B1, DHCR7, DHRS11, DHRS2,
DHRS9, EBP, EBPL, EDNRB, FAXDC2, FDFT1, FDPS, FDX1, FDXR, FGF23, FSHB, G6PD, GBA1, GC, HDLBP, HMGCR, HMGCS1, HSD11B1, HSD11B2, HSD17B1, HSD17B10, HSD17B11, HSD17B12, HSD17B2, HSD17B3,
HSD17B4, HSD17B6, HSD17B7, HSD17B8, HSD3B1, HSD3B2, HSD3B7, IDI1, IL4, INSIG1, INSIG2, LBR, LCAT, LDLRAP1, LGMN, LHB, LIPA, LIPE, LRP2, LSS, MBTPS2, MED1, MVD, MVK, NPC1,
NPC1L1, NR0B2, NR5A2, NSDHL, OSBP, OSBPL1A, OSBPL2, OSBPL3, OSBPL5, OSBPL6, OSBPL7, OSBPL9, PIAS4, PIP4P1, PLPP6, PMVK, PPARD, PRKAG2, PRLR, RDH8, SC5D, SCAP, SCARF1, SCP2, SDR42E1,
SDR42E2, SERPINA6, SHH, SLC27A2, SLC27A5, SNX17, SOAT1, SOAT2, SPP1, SQLE, SRD5A3, SREBF1, SREBF2, STAR, STS, SULT1A1, SULT1C3, TM7SF2, TSKU, UGT1A10, UGT1A3, UGT1A4, UGT1A5, UGT1A6, UGT1A7,
UGT1A9, UGT2A1, UGT2A2, UGT2A3, UGT2B11, UGT2B4, UGT2B7, VDR, YWHAH

Identifier: GO:0008202
Synonyms: steroid metabolism
Parent terms: is a lipid metabolic process
Child terms with annotated genes: steroid biosynthetic process (73); steroid catabolic process (24); bile acid metabolic process (35); C21-steroid hormone metabolic process (24); androgen metabolic process (24); estrogen metabolic process (41); glucocorticoid metabolic process (12); mineralocorticoid metabolic process (5); sterol metabolic process (104); vitamin D metabolic process (16); brexanolone metabolic process (2)
